Experiment (factor, cell type, genome): CTCF FIBROBLASTOFLUNG HG19
Species: Homo sapiens
Database: ChEA3, ENCODE ChIP-seq library
Content: genes bound by the factor in one ENCODE ChIP-seq experiment

Putative targets (3458):
WLS, ISM1, TPR, ZNF433, PTPN18, FGFR1, LOH12CR2, MAPK1IP1L, RPLP2, ZNF573, TIRAP, MIR4515, FAM111A, NUDT7, SYPL1, TRAPPC6A, KRABD3, RBM26-AS1, CENPA, MTMR9, CETN4P, ULK3, RUFY2, PCDHB10, NPAT,
ANP32B, CFAP52, MOB3B, ITGA1, NOB1, RAX, LINC00473, APBB2, SH3GLB1, PPM1F, GRM2, WDR33, COL12A1, FUZ, RNF217-AS1, RIC8A, SRSF9, FA2H, KIF21A, NUDT3, XRCC4, LIG1, DPY19L1, FUNDC1, ADAMTS17,
PPIL3, ABHD1, MACROH2A2, SH3GL1, IFNW1, DFFB, MMACHC, ENOX1, ECE2, INO80D, AGMO, DPP4, CCDC148, ERMP1, ZNF266, ARSK, COMTD1, SLC39A3, MZT2A, LZIC, HSPA2, AP3S1, ZNF765, NUDT13, SERPINB1,
ARPC4-TTLL3, SRM, CNIH1, NTAN1, TONSL, LIN9, SLC6A6, RGPD5, LRRC20, RBM5-AS1, KCNF1, IQCB1, CDKN2AIP, RSBN1L, COQ4, RAB23, TNS3, ZDHHC1, SAMD15, CTR9, TNFSF12-TNFSF13, SLC6A15, ACBD5, DPYSL3, CYP2C9,
BIRC3, POFUT1, SNORD50A, RPL10A, PACC1, PF4V1, DGKD, IFI27L2, AMFR, ADGRG6, BIRC2, BMPR1B, PCDHB2, RPL22L1, RSF1, ZC3H7B, CELF1, ZNF22, LINC00240, SNX14, PLSCR3, MYSM1, PINX1, PCDHB5, TEX22,
CX3CL1, USP25, OGN, STAU2, ZNF646, CHRM2, FSD1L, ARL8B, MAT2A, ZNF655, RAB11FIP2, NMB, SLCO4C1, MICU2, SLC37A4, SNRPF, BATF2, GTF2B, MAST1, GTF2H2C, ARPC3, COPA, RNF135, NLRX1, INKA2,
NDUFB3, HMG20A, SUGT1, LACTB2, WDR18, RCC2, ARF4, SLC4A2, CCDC82, PAICS, ELOVL7, TSPAN16, NUP205, DMAP1, CSRP1, CAPN5, WDR27, TMX4, SIDT1, B3GALT4, MICALL1, RBM4B, CENPV, MORN4, SARNP,
ZNF425, MIOS, C1QBP, FRMD4B, PALM2AKAP2, TPCN1, SLC39A1, TCN2, TPTE2P1, FAM66C, RWDD1, BMPER, ZBTB42, UQCRH, RGMB, B4GALNT1, CEBPB, GTF3C2, TMEM120A, HAUS6, HIF1AN, TTF2, KATNA1, MAPK1, CT62,
IWS1, OPA3, NBPF10, ANKFY1, TBC1D20, ZMAT5, UBAC2-AS1, MTERF2, FITM2, FBXW5, STK4, VCF1, PELI2, C2CD4A, POU2F1, PCDHGC3, KDM5C, ZNF234, F5, POFUT3, INTS3, WDFY2, GATA6, ROM1, SEMA5B,
PLRG1, SNHG20, YME1L1, NXPH3, LIN7C, POLR2H, MAGEB2, FAM162A, BET1, RTN3, GRN, ITGA6, RMDN1, SYAP1, BAZ2B, TNFRSF19, MCM6, IL19, PPIF, HYOU1, UBE2N, PRELP, MMP11, EIF2B4, ZBTB8A,
EXD3, ZNF638, PWP1, PIGB, H2BC3, NRTN, MACF1, LAMA2, GOLPH3, UBFD1, SCAF11, NCAPG2, TARS2, PPME1, CALB2, NCOA5, ACOT11, PRDM1, ZC3H12C, BRWD3, SGPL1, ZC3H7A, ZNF114, DCUN1D4, CERS5,
PRPF6, MYLIP, ZBED11, NTPCR, TRIM41, OXTR, KLHL24, TLR3, TMEM128, RAB27B, OSBPL3, TIMCC, MBNL3, ZNF829, MARCHF5, ITPRID2, EID2, FAM120AOS, FBF1, SPOCD1, ZNF566, SELENOT, LRRC8C-DT, ANXA5, EXOC8,
TXLNB, ERLIN2, RUFY4, GOLM1, TMEM107, TIPRL, RNF6, HMOX2, LENG1, SEPTIN7P2, TSLIG3C, PRSS50, FRY, IKBIP, ZNF585A, PHAX, RC3H2, AHCTF1, MVD, COX6A1, SSBP4, CA13, ATOX1, SLITRK6, NDRG1,
MCCC1, LCA5, KCNIP2, GSS, IK, ZCCHC3, DLG3, ZC3H6, EMID1, NUDT21, VBP1, HMGB3P1, DDX50, SETD2, MOXD1, ANKRD6, DYNLL1, ZSCAN12, KCTD7, TRPM7, CD302, GXYLT2, RARS1, TP53I11, CLOCK,
CORO1C, LTV1, SVIP, SPOPL, NIP7, ZNF256, SPTSSB, FXR1, LATS2, MRPS30, SERTAD2, RNU12, SNHG1, TRMT2A, RAPGEF3, RAB11A, KLHL9, MIR4280, ZFAND4, RNASE8, HIC1, GPR37, CLUL1, PSMA8, SDC1,
ZNF767P, C1GALT1, SCN2A, GATAD1, RNASEL, N4BP2L2, MIR1260B, NTHL1, KCTD19, MIR301A, MRPL12, HAUS7, SLC35B1, EFHD1, CNPY3, NBEA, HSD3B7, BEND3, HIVEP3, MTMR11, FBXO7, STX8, GEMIN7, GABPB2, TMED10,
TTC27, FGF10, PTK2, CALCRL, AP4E1, GPR37L1, MAP7, BNIP1, ODAD3, MIR3615, PTP4A2, PXN, PARP14, DNMT3A, SLC31A2, TLCD1, RHOT1, LTBR, PLXNB3, ST6GALNAC5, UBE4A, TAF12, MIR3661, MALAT1, PPP1R37,
GAL3ST4, APBA3, RPS28, ABHD6, RPL13, UBE2O, DOP1A, ARSJ, MTIF2, TUBGCP6, TRIP4, TGFBI, FAM32A, PAXBP1, FAM3C, TOM1L1, TUBA1A, PRELID1, BTBD9, ARHGAP22, FANK1, FOXM1, ZNF805, KLHL27, IER5,
CD55, BNC2, DRC1, CRIPT, MIR1915, C2CD3, NFU1, RHBDD2, DNAAF10, PGD, CARD8, PXDNL, UBE3D, KHDC4, DUSP18, PRKCQ, NFKBIL1, UBR3, JMY, DAD1, CIAO3, NCKAP1, DNLZ, CDC25B, NUAK2,
MAP3K12, GHITM, DOC2GP, HSD17B11, PGLYRP4, CREG2, MAT2B, FAM66B, PDZD9, EI24, KIF18A, MRPS12, ZCCHC8, ZNF830, TSPAN12, ZNF620, TBC1D14, ZNF575, ANGPT2, DNAH11, PIGF, ANKRD63, PSD3, TBC1D25, GPAT3,
PRKAG1, UTP25, CRYBB2P1, HOOK2, CD24, VWA3A, STYK1, TRIM59, KPNA3, TMBIM4, YES1, RNF2, ZNF384, RPS12, PCDHB18P, WSCD2, PINK1, PRAF2, CHM, GRIN2C, FRG1, CASC2, CCDC127, NOTUM, XKR5,
PPP1R14A, WRNIP1, TIPE2, MMP15, MTDH, MMP10, ZNHIT1, YLPM1, MSRA, NUP160, EIF1B-AS1, SF3B5, ARMC12, SPRYD7, PMS2P3, HUNK, GNLY, H3C3, PCDH18, PPP5C, KRTAP1-1, MICU3, HNRNPUL1, INTS1, KYNU,
TRIB3, ZNF490, PCDHGA12, WDR81, CYP7B1, KRI1, BCL2L13, ZNF526, ABLIM3, SNHG11, GLTP, MED4, MAP3K20, IDH3G, RBM19, ANXA7, LSM11, MICAL1, CPSF1, SNX3, PIP5K1C, TLE3, SNX2, CCZ1B, PRR16,
NDUFC2-KCTD14, GJC3, MINDY2, NCOR1, ULBP1, GLE1, MSC, ALDH3A2, MAN2C1, ZNF77, KCNIP4, CRISPLD1, NME2, CEP192, TADA1, RGPD8, PEG10, SLC30A5, LINC00460, CABP1, RB1CC1, PPIB, ZNF282, NEU1, ZCCHC14,
SGO1, ALDH9A1, MRPL23, BOLA3-DT, MIR636, RAB21, RSAD1, WASHC5, PIGW, VDAC3, ZBBX, FAM47E-STBD1, MAPK14, PDGFRL, ZC2HC1A, TSC22D3, ADORA2B, CHURC1, PMF1, RPL27A, TMEM131L, VPS36, CNPY1, ACTA2, RBM17,
LIMK2, NBPF1, SLC37A1, MIR3939, KIF9, NAA80, PMS2, PRPF40B, RFC2, TMEM140, PRKCG, USP38, SNORD31, GRIN3B, RAB3D, LMOD1, EXD1, CHMP6, SMARCD1, ZBTB4, ABCA15P, ZCCHC9, CNNM1, RNU11, PRTFDC1,
CDIPT, LPAR1, TTC33, LRRC8C, CSK, WIF1, THAP8, YBEY, ABCC12, RPIA, C1QL4, CSPP1, EP300, BLOC1S2, ITGB3, XPR1, CHURC1-FNTB, PNRC1, DHX34, CTNNA2, REEP4, MIR101-2, FCHO2, MIR22, TBCA,
FZD7, CWC27, CFAP58, CCDC80, ADRA1B, CDCA8, GSTA3, GALNT14, SYCP2L, CYB5A, OXR1, ZNF594, CES3, LMNB2, SAMHD1, TEX261, RPL12, RAD51D, NUP62, THAP6, NOC4L, UACA, SSRP1, MOCS2, DCTPP1,
CT45A1, UTP23, SLC2A11, RIMS1, XPNPEP3, DDX52, SNCB, NUCKS1, CASP3, XYLB, HIVEP2, SLC60A2, BMP2, CLUHP3, RNF216, LMAN2L, IER3, CD80, NCSTN, DPAGT1, TBC1D2, PEX26, CIBAR1-DT, BOLA3, C1RL,
GPAT4, TOMM34, STIM2, MYO3B, CCDC59, MS4A15, LYRM2, ZNF341, PLCD3, KARS1, CCZ1, IFI6, PFKFB2, TOR1B, FZD4, STAG3L4, OS9, LTB4R2, BRD7, PCNA, TAPBPL, SLC61A1, CASP2, PCDHB4, SPECC1,
CGRRF1, HM13, TGFB1, NMT2, SLC25A29, SLC25A4, PTPN9, WFDC3, CAMLG, SPATA20, HBQ1, CDK11A, KIFC3, FGFBP2, CNOT10, ANKRD13D, PTGR2, DGUOK, ARMC10, MAP4K5, MMP14, CATSPERT, GPR160, MELTF-AS1, RGS9,
OSGEPL1, SHOC2, JDP2, CH25H, CDK5RAP3, LAMC1, DDX10, TSC2, CNGA4, LINC00475, PLK2, TMEM39B, BBS12, THAP2, CSNK1E, MIR3648-1, ADAMTS1, NTRK1, EXOG, CHMP5, INPP5E, NPM2, CCNA2, TM7SF3, NTS,
KIF26B, MRPL39, CAB39, HDDC3, KAT2B, DNAH7, STK17A, SPEF1, PCDH7, HIBCH, HDAC2, PMPCB, CPAP, IFITM2, C1QTNF1, AMIGO3, SEMA3C, MRPL1, CAB39L, FAF1, GAB1, MIR150, CENPF, ARL1, XKR8,
CSTF2, ARL4C, GGT7, SMARCC1, ZFP64, NUDT5, WDFY3-AS2, NOAZFP, HIBADH, SCNN1G, AP2A2, MTF2, TUG1, ZSCAN25, PIGL, TMEM150C, WDFY3, BCL7C, PHKB, MESTIT1, PCDHB7, SCAMP1, SRP14, POLR3B, POLM,
ASAH1, RIGI, TRIOBP, SEPSECS, PSMD7, PCDHB6, CEP85L, ELL3, HSPA14, DEF8, GTSE1, KDELR1, AOX1, RBM43, DYRK3, CUL5, STARD10, TNFRSF21, RERE, SLC35B4, NDUFB7, LMO1, DENND2C, RPS10-NUDT3, MIR4513,
CAD, EPB41L4A-AS1, ZFP36L1, TMEM134, NEK5, MAP4K2, TMEM33, PDCL3, PPP1CB, RABGGTA, RCHY1, RAB14, NTRK2, FLNB, MRM1, SLC25A5-AS1, DUSP10, L2HGDH, HPDL, TBX21, PSMD13, FLOT2, MIR330, CREB3, IBA57,
RANGAP1, CEP120, DPP8, SGSM3, MED28, DHX8, DENND3, TST, TLCD5, JUN, RNLS, SLC16A14, CAPZA2, SCO2, FKBP1A-SDCBP2, ARL2-SNX15, ST13, ISOC1, COQ10A, RADIL, MCFD2, STXBP3, SPATS2L, MORF4L2, OPA1,
EEF1E1, IMPDH2, EIF2D, TNIK, GALNT16, ZNF814, SRSF3, EPB41L2, PRORP, LMNB1, BMP1, STOML1, PLEKHJ1, SPATS2, EDAR, UBAC2, ERCC6L2-AS1, NR2F1-AS1, CAPN1, NDUFB6, MBTPS2, PPP1R3A, BICDL3P, DGAT1, ZDHHC18,
GSR, GPR176, ZNF691, NHLRC1, YDJC, ADCK5, CDC42SE1, ATN1, TRAPPC11, FYN, TIPARP, IL6R, PCP4, DOCK8, TAFA2, MIGA2, BLOC1S4, NOD1, RP9, HSF2BP, RPS7, MIS18BP1, GOLIM4, NCKIPSD, ZNF487,
HERC3, RELT, SLC37A3, SNX17, TPST1, TGOLN2, NDUFC1, MPDU1, NID1, VTA1, ERICH6, ELAVL2, TIGD7, SPRED2, WDR83OS, TNFRSF14, FAM171B, SRSF10, SLC25A18, CRLF3, ESCO1, APOL1, TPPP3, SKIC3, EXOSC1,
ETS2, FBXL9P, SIRT4, ZNF568, CLDN6, BRIX1, CMPK1, CCDC144CP, PCDHA8, ZNF611, FBXL8, RPS3A, IFI35, PALM3, ANKRD52, SPATA6, ZC3H10, CCDC142, GRAMD1C, ZNF140, TMEM272, NUDT22, SLC9C1, TRIB2, PIGO,
POLR2J3, SP3, BACE2, CNNM3, HEBP2, CC2D1B, PDE3B, EEF2K, PPA2, DYNC2H1, VGLL3, ATP6V1G2, MRPL34, FAM225B, PDE4A, TMEM65, METAP1D, RRP1, CHD1L, KLRC1, BDNF-AS, FANCG, CNPY2, SETD1A, MRPS18A,
ZNF525, GPRC5B, SUFU, HAUS5, TMEM41B, TBC1D21, NIT1, ALPL, RBM48, UNC5B, ZCCHC4, GMPS, SECISBP2L, GTPBP4, NUFIP1, KCNH4, NIPSNAP2, JADE1, EXTL3, MIR3189, POPDC3, MAP2K7, PRCD, TRMT10B, ATP6V1G1,
WARS2, CPE, CDC16, G6PC3, MAU2, SNORD42B, CREM, TPH2, PHF19, DHRS4, CEP104, ZNF8, HS3ST3B1, ODAD4, POLR2C, ZNF337, CEP135, TIAM1, PCDHA4, TMEM39A, BRMS1, ZNF621, ST6GALNAC2, TCERG1, TMEM109,
LAMC3, AGPS, ZNF354A, PLEKHA1, NDUFB10, NCKAP5, PRKCH, SLC25A51, PCDHB13, MIMS1, RPP14, ADAMTS2, CHGB, EHD1, SNORD55, PGM2, NCBP2, MIR4677, STAM2, RPS4X, CLU, TMEM242, HMSD, SLC46A3, UFL1,
SNAR-G2, COL14A1, BAIAP2L1, ZNF670, ZNF701, ABCA17P, APOBEC3C, BANF1, LRRC4C, ZNF268, QDPR, BCAT2, PODNL1, HMGXB3, TMEM255B, TMEM205, SMPDL3B, XTBD1, MAP3K6, NR4A3, KCTD12, KRIT1, ZRSR2, TNFSF11, AQR,
EMC9, IDE, CEBPA, LRRC58, C1S, EPM2A, GPSM2, SRSF4, DCAF10, TMEM179B, CYCSP52, RNU4ATAC, LONP1, PEX11A, ESPL1, RPL36A-HNRNPH2, ABCC10, NHEJ1, ZNF783, ZNF251, CITED2, AP4B1, GGNBP1, TBX6, MTERF1,
PDRG1, PRIM1, CSTF3, EPHB1, CKAP5, CCND1, RSPO2, BORCS5, TACR1, TRPT1, MARCHF7, PELI1, TBX3, PGBD1, SERPINI1, SPATA2L, NLE1, CBLN2, BTBD1, RRAGA, MEPCE, SLC25A15, ANTKMT, HNRNPA2B1, GSAP,
TRIM4, ESYT2, PAK6, ARHGAP20, SCAI, KITLG, MYO1D, TMEM35B, SLC19A2, CEMIP2, TMEM150A, COG8, PCDHA2, ATP10D, OTUD4, SYNM, RPS15, PRELID2, IL12A, PRPF18, NRF1, ERAP1, MMP19, RNF215, PTPRK,
ZNF585B, FGD6, BEX3, NAA25, CCDC110, MAP2, POGLUT1, MOV10, BOLL, PCDH15, SEMA3G, PRDX3, SERGEF, PLPP3, SAAL1, PRPSAP1, MB, CDC73, ZNF280A, SLC43A1, ARV1, FBXL7, ILDR2, AMDHD1, TWSG1,
TNFRSF10A, SCG2, MAPT, SVIL, ZNF763, POP1, GIMAP7, METTL2A, MIR100HG, UTS2B, PRKAB2, RAB12, ZNF419, ANO6, NFS1, LEO1, GTPBP8, NUDT17, VPS18, BTBD17, H2AC25, ZNF326, FADS1, GUSBP4, PHC2,
SPEF2, TRA2B, TALDO1, NAA20, USP4, DNAJC25-GNG10, COL16A1, MRPS2, METTL2B, CDK17, SLC39A10, QSOX1, NOL9, SYCE3, TRAPPC8, TMCO6, TSFM, PCDHA13, POLDIP3, R3HCC1, TMED3, G2E3, FNDC3A, ICE2, DHRS13,
UGGT2, P4HA3, CCDC89, HPS1, GREB1L, TUBB2A, CTNND1, APOBEC3F, HEATR5A, ARMCX1, EID2B, SNORD52, ADAM17, TLR6, MTO1, CASS4, HSPA4L, ALG10B, USP42, JADE2, FGF9, SGMS1, NCOA3, RIN3, B3GLCT,
ARHGDIA, POLR1F, TRO, GUCY2EP, ZFC3H1, FIBP, TRAM1, VPS4A, ADAM32, SMYD3, CBS, DIRC3, ZNF25, CATSPERG, ZNF438, BCKDHB, LAMTOR1, ACCS, SYT11, PRPS1, SSR3, PIP4P2, SPECC1L, CHN1, DNAL1,
TRAPPC12, PPARG, AHCY, CD82, BBS2, ZNF649, INTS9, PCDHGA11, HYCC2, RNF43, WDR36, ADAT2, MTMR9LP, SGCD, KRT40, COX16, HADHB, TMEM97, COG6, CCDC18, MBLAC1, DNM1, ANKS6, PCBD1, PRDM5,
SPG11, HECTD2, MRPL19, ATP6V0B, DECR2, UBE3B, LIN7B, TSSK3, COCH, CCDC88A, TDRD7, TFG, CALR3, PDS5B, UNC5C, TBC1D19, TMOD3, FAM66D, RAB8A, KCTD18, RNF144A, CCDC85B, DENR, PIR, ZNF576,
BAK1, MIR138-1, KYAT1, ABCE1, CLNS1A, ADSS2, SEMA3E, TMTC4, RPL23A, API5, CBR1, PPP1R21, RETREG2, CDC50A, GAB2, NDUFC2, PNPLA2, MPP2, OSCP1, CCDC90B, DNAJC11, GATB, MAN2B2, RPRM, MDM2,
CNNM4, THSD1P1, ZNF781, PPARD, LEKR1, POM121, UBXN4, ZNF674, SOCS4, ARMC5, NOMO3, RWDD4, ZNF75A, ABHD14B, ZC3HC1, TUFM, TUBGCP3, ANAPC7, SUGT1P3, NEFL, ERAL1, FBLN1, SLC38A11, DDX18, MFGE8,
ZNF883, MIR34B, NOXRED1, TMPRSS11F, SIRAL2, DAB2, KLF7, CEBPZ, CMTM3, TMX1, MTARC1, MLLT11, RAB31, PPP1R9A, SAMD8, ZNF34, TUBE1, SGPP1, HCG11, FKBP3, EHMT1, RNF214, CRBN, ZNHIT6, RPS20,
DYNC2I2, GAS2, CC2D2A, SPP1, TOMM20L, SNX16, CATSPERD, LIMA1, RAD54B, ATE1, TMF1, SLC67A2, VIRMA, CYRIB, GRK2, PKN3, ZSCAN21, DDHD2, CEP162, IFT81, LPIN3, PCDHGB7, MIR4322, HS3ST1, MTRF1L,
TIGD1, SYNE2, TMOD4, NUP107, ZNF225, SETDB2, BTBD6, PARVA, MATK, LAPTM4A, MED23, GART, TTPAL, SAT1, SLC30A6, RMI1, INSIG2, SENP2, VCAN, BCL2L1, GALNT11, CRACR2A, TLR10, MCM10, CLCN3,
SFXN3, ATM, COBLL1, DPP9, AP5M1, EML5, BTD, ALKBH5, OCRL, ASNSD1, SNHG7, ACO1, MIR1247, ZNF329, SPRYD4, AFF1, PARP1, TLR1, PSMD1, GRK4, ZNF564, PCM1, NUS1, MTNR1A, TNFSF4,
MED12L, ANKRD18DP, AQP3, REEP5, PLOD3, GULP1, HMOX1, TNFAIP2, BAX, AFG3L2, COX6C, TGDS, CPNE2, RAB18, PAQR3, ITM2C, AKR1B1, TMEM208, ANKIB1, MDM4, PRDM4, CGB2, BAG1, SNORA17A, CYB561D1,
ZNF221, NEGR1, USP2, SAP30BP, REV1, HEXIM2, LEPR, LTBP3, BTBD18, SRD5A3, MIS18A, DMAC2L, FAM193B, PIGH, RNF39, USP51, ARL2, RPL36AL, SLC14A2, MDC1, SGK1, GUK1, FSCN1, SOWAHD, BLOC1S5,
MNMIP1, DEPDC1, TIPARP-AS1, RNF216P1, AP3M2, COMMD8, INO80B-WBP1, CERKL, ZNF815P, ZNF746, FDX1, MYC, RFK, GSE1, FBXO42, CSF1R, STK3, WASF2, CDC42BPG, MAPK8IP1, ARID5A, TMEM219, KRCC1, KCNJ11, PPM1N,
ANO3, STX18, NICN1, ZNF184, TMEM18, ZNF70, ATAD1, ACP6, NME5, QRFP, OGFRL1, FKBP1A, ZNF776, DSTYK, LIN54, MMAA, JAM3, BECN1, RPP40, GYS1, DIP2B, SH3PXD2A, SLC26A11, RAB6A, RAI14,
GINS1, N4BP1, ZNF684, SMCP, EFCAB6, RBPJ, LRWD1, H3C12, ANKRD46, PRRT1, UTP6, ANKHD1, PCDHGA2, CELF5, BUB3, STX16, DRAM2, ZNF417, MIR2277, MRPL38, CALM1, NEDD4, INPP5B, TEN1, LRRTM4,
S1PR1, CATSPER4, ZCCHC17, BACE1, LUC7L2, ATP5PB, NPPC, IRAK2, H2BC15, ETF1, ARID5B, TOM1, CCNL2, PDZD7, DPH6, DMAC2, TXNRD1, CLTB, ACKR3, KRTCAP2, MASTL, LRRK2, ATXN7L1, RPSA, AGFG1,
PES1, CSDE1, WWOX, TNFRSF10B, KANSL3, LIX1, TYW5, DET1, MICAL3, CAPG, TUBBP5, TMOD1, TRAPPC10, ZNF559, ZZEF1, MIR4521, GUCY1B1, UBE2D1, APLP2, TMEM201, EIF2S1, LRIF1, REPS1, HLA-DPB2, DGKH,
NOP14, PCDHGA10, SHCBP1, SLC25A22, TRPC4AP, NFKBIA, ABCA3, MYO1B, CALHM5, NCOA4, FXYD7, BAZ1B, KIFAP3, SGO2, HSPH1, NEXMIF, PFDN2, RP2, KCNH1, ZDHHC16, P2RX4, ACAT1, RPRD2, ALKBH4, LRP10,
ARL6IP6, CCPG1, FBXO43, SPATA41, POLR3A, BPGM, XPO5, SNRPE, ERBB2, MTHFD1L, SLC7A6OS, RNF112, FBXO46, CCDC69, HS3ST5, SORL1, ACOX1, GCHFR, TCTN3, AFMID, CSNK1G3, PCNX1, SYS1-DBNDD2, SIRT5, KDM4A,
SLC48A1, SOCS2, ZNF133, KLHL18, RSPO3, DLC1, SIKE1, SLC16A9, ZNF770, BTC, NDUFAF4, ICAM1, SEC24D, ANKRD45, EID1, GRIK4, TRAPPC5, NOL7, TTC4, IER3IP1, SCARA5, PSMG2, NIPAL2, KCNK5, VPS37D,
CPEB3, PRICKLE3, MRPL22, PRNT, H2AC11, UQCRC1, IRAG1, NGFR, MIR4797, TRAM1L1, IL1RAP, NOC3L, GFM2, MIR323B, FARS2, RHOC, ZNF785, SRGAP3, RGS7BP, COL6A2, ZFYVE9, ACO2, CHEK2, EOMES, FER1L6-AS1,
INSM2, NDUFA2, CMTM4, NDUFA7, KIAA1328, CIB2, UNC79, PKN2, SAR1B, KIF9-AS1, CDKN2B-AS1, PYROXD2, TSPYL2, GBA1LP, PLEKHA8P1, GEM, SLC50A1, HINT1, RBM10, FXR2, MREG, DOCK6, TARBP2, FANCA, HNRNPA1L2,
MTX1, RAB3IP, ABHD8, HTT-AS, ALOXE3, FNIP1, POGK, BTN2A2, PIPOX, ADAM19, RSBN1, CCNT1, MIR663A, IPO13, ASB6, PISD, ANKRD31, CASP6, SETDB1, RBM45, CAND1, SNORA14A, CDH2, ZNF23, MKKS,
AZI2, ZNF219, TMEM184C, ESR1, DPH7, ITPR1, FOXA3, TRMT11, MKNK1, ZNF697, MELTF, CHD9, NUMB, PARP3, ARHGAP40, MANSC1, MRPL58, ANKH, ILF2, NEK4, PCGF5, RPS19, MAP3K10, MON1B, GPD1,
ZNF202, CCDC117, FGFR4, PARL, PHF7, ELOVL2, TRHDE, COQ2, TMEM237, JUNB, ZNF668, PGLS, HOXC10, NCEH1, METTL5, ATP1B1, NDC1, LRRC71, INTS12, TBC1D9B, LINC00482, KMT2E-AS1, HSF2, ACER2, ATP6V0D1,
TMBIM6, FYTTD1, POLR2J, ASAH2B, ZNF180, ZBTB33, SLC22A17, SGTA, AAAS, UVRAG, CCNYL1, PARD6G, PRDX6, SPRY4, RSL24D1, MED27, MIR376B, BOD1L1, HPD, H1-5, FAM124A, IGF1, SOS1, C2CD5, LRRTM3,
INSYN2B, PMF1-BGLAP, HACD1, PROSER1, FANCL, NAPB, CCDC50, CCND3, RRP8, PCDHB12, ZKSCAN7, LRRC36, GTF2H2C_2, SMG9, TMCO1, F2R, NFASC, ROMO1, AKAP12, DYNLT2, MLNR, WDR53, CASP10, AKAP1, RUNX1T1,
ZNF252P, TM4SF1, DBT, RASGEF1C, EIF3G, RGS20, KIF27, SLC36A1, FBXO6, CAMTA2, NPY1R, HNRNPU, SNORA24, TNS1, IER2, PCDHGB2, KCTD10, MYH10, SUMF2, CDC27, SSBP1, TSNAXIP1, MT1DP, HYAL3, TJAP1,
ENTPD7, THYN1, LCORL, RERG, RIOK1, PARK7, ELAC1, ZNF160, ZNF430, DYNLT5, TPD52L1, COG2, FGF8, TPGS2, LTB4R, HECW2, STX16-NPEPL1, ELL, CAGE1, SCARNA13, GLOD4, DCTN1, PIGC, VPS8, PPIL6,
HEXB, GAMT, CEP126, GOT2, ZNF491, FBXO15, CIDECP1, RPS10, PRKRA, POLE, CCDC144A, RPL26L1, DGAT2, DNAJA2, ZNF277, EXT2, BLOC1S5-TXNDC5, SF3A3, MECR, DAPK3, CCR1, SPARC, PRR23C, HYCC1, ZNF517,
CHCHD5, PABPC4, MTFR2, TMEM116, TMED2, ATP9B, SLC9A8, EIF5B, LANCL2, GSTZ1, ANP32A, GTF2F1, WDR77, PCSK5, ZNF512, SNX7, MIR197, TMBIM1, SLC29A3, CT45A6, ALKBH2, FASN, ACBD7, CLIP3, RIT1,
PAFAH1B1, ARFGEF2, POLH, SLC20A1, RBM15B, EP400, MIR449C, TMED9, AXIN1, COIL, ATMIN, ZNF121, KAT6B, PAX5, SLC33A1, PTPRM, TM2D3, PFDN5, POLR2J2, RP9P, ARSA, RPLP0, THOC5, NPR1, USPL1,
HSDL2, GEMIN4, ZMIZ1, CPNE3, BIK, HMGN4, NIPAL3, ZRANB2, TEN1-CDK3, TADA2B, ADAMTSL4, ZNF484, SEC23A, DAZAP2, SNAPC5, HHLA2, P4HTM, NUCB1, BACH2, SYS1, UBR2, DPH2, RND3, CRKL, GFM1,
MIR199A2, POLR3H, ALG13, NR1D2, ALAD, TYSND1, RAB26, HS1BP3, KCNS1, SARAF, OAS3, DPEP3, SLC25A44, NKIRAS1, CYP51A1, CCNI, SELENOK, HACE1, DTD1, MIR4492, PUM1, VSNL1, DNAJC25, CNTN5, PANK2,
SCYL3, CAMK4, RBM25, SLC35B2, UNC13B, COPS8, TUBG1, TTC39B, NIPSNAP1, ZNF354B, CIRBP-AS1, SDC2, BARX2, LMBR1L, TBC1D22A, FXN, GNB1L, CISD3, MAMLD1, WDR7, ATP1A1, ZNF74, PEX5L, TCAM1P, PCGF6,
DENND6B, DDX47, GPRIN1, SPART-AS1, SCN9A, MARVELD2, IER5L, IGBP1, CASK, OTUD3, PPT1, RSPH3, RNASEH2B, COL6A4P1, PCCB, PPIH, GPALPP1, MESP2, SENP7, SYN1, RFESD, TLL2, TNR, PTGS2, DDAH2,
GOSR1, NLK, CLASP2, PCDHGA9, NR2C1, HAX1, GLIPR1L2, RNF220, MIEN1, ARF6, WIPF2, SNX18, IFT46, LPGAT1, PUDP, TP53, EPHA4, RPL11, TRAPPC6B, RSPH4A, VPS13D, GAA, QSER1, MTFP1, ITGB5,
GAS2L1, ATPAF2, TOMM22, MUS81, SOAT1, RPN2, PSAP, RETREG3, TIGD6, OLFML3, SLC35G2, PPP4R3B, SNRNP40, PSMD11, PCDHAC1, PXDC1, TYW3, FBXL17, MRPL40, GNPDA1, MTMR2, DSCC1, SNORD96A, H4C13, EARS2,
PRKAA1, INTS2, MRPS34, TAF1C, ENPP4, MRPL17, ALG5, DHRS7, ZFAND5, NME1, RGS22, PRAME, DCLRE1B, PBLD, EML3, FOSL2, PCDHA10, S100A1, CNOT7, RBM47, PTPN13, SEC22C, MEST, CDK2AP2, RFT1,
ANTXR1, TMEM11, NSMCE2, MARCHF3, PIH1D1, EXPH5, USP15, SOX5, ABR, MYBBP1A, STAT6, GSTP1, NUDCD2, TIA1, STIP1, UBE2Q2P1, UNC13C, IBTK, TRAF4, SCARNA2, FOXO1, POLE2, CARS2, NT5DC2, PSMB4,
SACK1D, NOXA1, SIRT3, EIF3E, BANK1, TMEM135, LCN10, TTC3P1, UBXN2B, ZEB2, ZNF138, WBP2, SLC35E2B, HIPK1, ZBTB6, FCHSD2, SCML1, NR3C1, BRF2, DNAJC1, IL17REL, IRAG1-AS1, NPY4R, PDE3A, ABCB8,
SDHD, HADHA, POLR2F, PTPRU, AXDND1, KCNC1, RAI1, SIRT1, KHDC1, TMEM145, RIF1, HHEX, CHRNA7, EEA1, WDR5B, ZFP69B, OSBPL7, SLC25A11, PEAR1, COXFA4L2, ZNF264, CWF19L2, TMEM184A, MIR155HG, HARS1,
RHOBTB3, PLEKHH3, PRR14, DYNLT1, FAM225A, SLIT3, DTWD1, ZNF559-ZNF177, GYG1, DRC2, PPP1R12A, PIF1, KIF5B, UBQLN4, UPF1, IGSF9, CRY1, RNF224, TMEM51, ALCAM, EBLN3P, SOCS5, FHIP2A, VPS37C, TRIM23,
GALNT18, CXCL5, DPF1, H3C2, MSN, ZNF300, PSMD9, SV2B, SRRM2, TMEM221, DPH3, DCC, GGCX, ZNF346, CRADD, FLRT3, SELL, VPS13A, PNPLA4, INPP5F, ZNF260, HK1, TMSB10, GDPD1, PSMC3IP,
PARP4, PLCB2, SRXN1, TAF15, ZNF627, TRAF1, RPS27, ZSWIM2, EXOSC6, SNORA17B, UBOX5, ZC4H2, NSRP1, ZFP62, NOL11, LMBRD1, DRAM1, REXO2, MIR4645, AARS2, PGAP3, GOLGB1, HYKK, OCIAD1, JTB,
PAK1, CAVIN2, CLXN, UGP2, MYBL1, FBXL13, VPS45, PIK3IP1, ETV1, ARHGEF2, LXN, GFRA1, SLC27A2, PERP, CGB1, KIFBP, ITGA10, NADK2, PXK, CD200, MIR3188, RAD21-AS1, UBE2L6, TMTC2, PPIL2,
ARPC1A, NOM1, LRRC42, BPHL, TADA3, ITPKB, SERINC1, ECI1, BICRA, F10, TMED5, RASGRP1, ZNF181, PPP1R3D, CPNE4, AHCYL1, SLC3A2, EXOC5, CASTOR3P, RPL9, SIGMAR1, MAN2A2, RANBP9, PDS5A, N4BP2,
ABCB7, RPL38, ZNF280C, IARS1, ATP6V1D, ISG20, DNAJB4, LAMTOR5, ZNF786, FIGNL1, STAG1, YKT6, LYPD6, PDE12, GADD45B, GALNT4, KRT15, DDOST, EMP2, CYB5R4, GLOD5, APOO, TBPL1, BLM, PDSS2,
DCTN4, ATG16L2, ZNF607, SIPA1, SDHAP3, SLC25A32, ZNF485, MDP1, PSMD6, KCNJ6, RALGAPA1, ADSL, SLC7A11, U2AF1, RAB1A, CSRNP3, SCAP, UBA6, CIDEB, UBE2J1, LINC01816, LRRCC1, TUBGCP5, SAE1, SRF,
ACAD8, BBS5, SLC38A4, MAPK8IP3, HSPA9, EXOSC4, ERCC6, MYCBPAP, RAB30, PLPP6, PSMC1, FTO, PDCD11, MRPS31, LINC00526, HARS2, LRSAM1, NAE1, TMEM14A, ATXN3, FAM43A, SPOCK1, TTBK2, HINT3, PARM1,
RTN4R, ATP7A, VPS13C, FIBCD1, AMER2, SNX19, STAG2, PKD2L2, GLIPR1L1, FOXC2, ARB2A, COG3, WFDC10A, NECAP2, ADAMTSL5, EPS8, IFT70A, NPHP4, HAPLN2, MRPS33, MSL1, ZNF285, MIR145, FEN1, MIPEP,
CD274, RNF123, SNORD50B, PTGER1, NDUFV1, FRA10AC1, TFAP4, HACL1, TAF1B, ZNF548, ARL15, EDN1, PCDHA6, SAMM50, ACYP2, FLT3LG, NFE2, ATP5MK, COMMD2, TMEM170A, ROR1, NBL1, ALDH5A1, SEPTIN2, RHOT2,
SETD7, ZDHHC5, SLC9A4, CSRNP2, NSMCE1, KRT20, ANKHD1-EIF4EBP3, CAV1, CXCL3, FUCA1, PPP6C, SHBG, AVPR1A, TMCC2, NUDT16L1, METTL14, EIPR1, NCAPD3, STAMBPL1, CHAC1, HSD17B6, NSA2, VTI1A, ABCD4, STEAP2,
SLC30A1, ZDHHC6, ALDH7A1, GNPDA2, SGCZ, AAMP, THUMPD1, LITAF, KIAA1191, USP3, BYSL, SNX13, CTPS1, TIMM8B, SMPD2, SRGAP1, COL21A1, VEZT, CEP20, SRRM3, RBPJL, ATP6V1C1, DAGLA, ELP2, CLDN1,
RHOJ, BBS10, PDGFD, PRIMPOL, ENTPD4, ARHGAP24, DDX46, STARD7, USF3, NKIRAS2, RNF141, RBBP6, MED8, MBD1, SYNRG, ZNF507, TTC5, CDAN1, SLTM, SMARCC2, CAMK2D, PPAT, ANXA2P2, CCDC6, RPL29,
MOB1B, BCRP2, MYOF, PLEKHG4, TMEM44, PIERCE2, MRM3, PIN1, CASP7, NACA, UFSP2, EPRS1, SREK1IP1, ZNF212, ABHD3, MFSD8, GADL1, CDK11B, MAPKBP1, ASNS, TAB1, DNAAF2, DCAF17, FZD5, SGF29,
ZC3HAV1, KAT5, RFFL, RBM34, CXCL1, WDR41, PXYLP1, PPP2CB, H2BC4, CYP4V2, RIDA, DTWD2, UBAC1, LINC00466, LDHB, HTR7, TK1, NARS2, WDR70, MAP6D1, FBXO4, STEAP1, CLCF1, SETD4, MED17,
HOMER3, EIF4E2, ISG15, ARHGAP11A, SGSH, KRR1, SLC39A8, SNRPD3, ANKK1, UBR7, SEC62, TPM1, GPKOW, PAIP2, SLC6A17, LBX1, TOMM7, DLGAP5, CFAP251, CREB3L4, MAGOHB, NDUFS4, MOGS, SHC4, VGLL2,
RPL26, LRRC59, PLAAT4, PHLDA1, CXCL2, CERCAM, TMC7, VPS37A, CSRP2, KDM2B, CCDC149, TNFSF12, H1-1, TRIM14, ZNF843, POMT2, FUT4, URB2, KNL1, AASS, IFT74, BDH2, BNIP3L, NRIP2, PIGT,
MYH7B, MCM3, NSG2, UNC50, GRPR, RHCG, IRF9, GTPBP10, TBPL2, KMT2E, GNPTAB, MIR4526, ZSCAN9, MME, AGBL3, TRPV2, ELOVL1, PLPPR4, RAB2B, H4C4, EPHA1, DDX51, HGF, SNORA1, ZNF362,
ABCA7, DIAPH2, TFPI, PABIR1, UTP11, ENOSF1, PRSS12, STX11, COA5, TMEM167A, TMEM192, PSAT1, SLC5A10, PEX12, DNAAF11, CD200R1, ZDHHC21, PKIG, SMG7-AS1, FGF7, CLGN, RAD21L1, POLR3E, MBOAT1, RUVBL1,
PLK3, PMP22, TTC14, AHI1, CPSF2, GAPVD1, ANGPTL1, NSUN6, SLAIN2, DECR1, OLFML2A, PCLAF, ALDH6A1, ANKRD2, ZNF772, CARD8-AS1, PPID, TRIM3, IFT38, P4HA1, DNMT3B, BCOR, ARPP19, TTLL4, DDX6,
TMEM106A, KIZ, FOXN2, MYNN, ADGRL2, MIR623, GGACT, LMTK2, MALL, RUNX2, UBE2E1, RABIF, ELOVL3, EME2, PAFAH2, KIF20B, HACL2, TOR2A, UBASH3B, STAT1, ELMOD1, PSMA1, ASIC1, ESD, PPP1CA,
MOB3A, HELQ, HSBP1L1, PYROXD1, GNAT1, TGM2, NEURL3, FJX1, OSBPL6, CPT2, ZNF394, ZFYVE19, WNK1, CFL1P1, EIF1AD, ACTL8, ZNF502, EED, RMRP, PRSS30P, OVCA2, ZNF398, DDX19B, RPL18, AP1S3,
MIR1539, RAD1, TMEM175, ZNF555, TAMM41, PDXK, AQP11, STBD1, ZNF789, IL6ST, CARM1, NMUR1, SCAF8, ZNF280B, CDKN3, PITX3, FAM50B, CCDC63, NXN, ATAD2B, AK5, CERT1, CCDC83, PLA2G3, CCDC87,
EFNB2, KAT7, MIR152, TMEM106C, CIBAR1, RNF7, IL1RAPL2, NELFA, CUX1, RNF152, GSTM1, KY, PLPPR5, NRG2, SLC12A2, IRS1, XKR6, GSTM4, DYNLT4, MIR130A, CCDC144BP, RPL36, RPL23AP82, SYT7, POLR2J4,
NAT10, DUSP12, FAM133B, ITPK1, COMMD6, CPEB1, VPS33A, YTHDC2, CDC37L1, PON3, MSH6, C1R, FAM8A1, ZNF3, NDST3, CDK20, EIF1B, CHAC2, ROR2, IFFO1, MAT1A, CDS2, GOLPH3L, BRAT1, FANCI,
VRK2, SLC9A5, MAN2A1, ABCD2, CA5BP1, MED25, SNORA4, ACBD6, SLC35E4, ANAPC10, DEF6, CCNB2, DENND4B, CDH11, HMGN3, ZNF554, CBLL1, ARMCX5-GPRASP2, ZNF497, INTS5, PSMD3, KCTD6, MTCH2, ZNF670-ZNF695, EIF6,
GSTA4, FKBP5, PHTF2, MPI, LRRC8A, EIF4EBP3, CASD1, KCNT1, BCAS4, SULF2, MIR1281, RPGR, GMFB, EIF5, MTFMT, DENND1B, EDN2, SUPT20H, TRAF6, TP53RK, PELO, DBNDD1, GTF2I, ZNF600, NKAP,
ADD2, PSMG1, ANKRD10, NDUFA8, OR2L13, CCBE1, DIAPH1, RAB5B, H4C5, LINC00254, DAPP1, FBXO9, RAPGEF6, TMED8, GDF15, METAP1, AANAT, FASTKD5, CCDC7, COQ10B, GPR156, TIGD4, ANGPTL2, RNF150, FIBIN,
RRS1, GK5, GALT, ADPRS, TRIM47, ERP29, ZKSCAN5, PNO1, SLC19A1, ZNF589, FBXO34, ANKRD39, PRPF38A, ZNF761, RPS16, GNAS, TMT1B, YTHDF2, TRAPPC3, STARD3, OAF, SCO1, GDNF, ADAP1, IFT80,
MKNK2, ATF2, FAF2, CORO2B, SDHA, CDC123, RANGRF, SFN, ZNRF2, TDRKH, TOX4, SH2D5, PSMB5, PHKG1, RAB5A, RNF146, SCN3A, COL23A1, PRECSIT, SP5, LUZP2, LYRM7, RWDD3, CHRNE, CCDC163,
STOM, MTG1, PCTP, PSMD8, ANKRD44, SLC35A1, AIPL1, SNAPIN, SHMT2, FAM131C, SGCE, MDFIC, TBL2, ZNF593, NDUFB8, GPHA2, LRIG2, TPRN, SH3PXD2B, SLC25A48, ABI1, SNORD1C, ARMC7, COPS4, TMED1,
FAM168A, BCR, ERMN, MIR1322, GDE1, BSCL2, ZNF791, DACT1, SMAD3, THOC2, MRGPRF, ILK, ELAPOR2, SLC25A37, PLAT, ALKBH3, HCG25, TFAM, ZBTB45, CSNK1G2, SH3RF1, ZNF75D, ANAPC1, H1-3, SAMD10,
LBX2, RPP30, LPAR3, CDC14B, WDHD1, NDUFB11, TMEM222, ASF1A, PUS7L, CRPPA, SLC1A4, ALG3, FGF20, EEF1AKMT2, EHHADH, FABP5, PYGO2, TSG101, UCHL5, ENDOG, PRICKLE2, KCNQ5, STEAP1B, MYO18A, IQGAP2,
MFSD11, KDM1A, EZR, CILK1, NBN, SEPTIN8, NDST4, ACP2, TINF2, ZNF335, SNRPD1, FAN1, TERF2IP, DYNLT2B, CADM1, NOCT, FTSJ3, NEK10, IRAK4, EPN3, KCNV1, ZC3H13, ATP6V0E2, ST3GAL5, IPO9,
ZCWPW1, FBXO47, INO80B, ESS2, ANXA11, ALG10, MAML2, SLC37A2, SLC13A5, POLR2D, PRRX1, SLC16A1, TTC13, PRCP, MTMR6, B9D1, ECHDC2, ZNF605, QRICH1, NME1-NME2, CREBBP, FRS3, NAA30, MEAF6, SLC44A3,
PRMT7, PIH1D2, ASB8, FLRT2, PSTPIP2, ULK2, RYBP, S1PR3, ARIH2, GNAI1, NIBAN2, CTDSP1, RPL3, TAF13, SCRN2, SMTNL2, TUBA4A, PKHD1, EPDR1, MIR3185, TTC7B, PTPRE, RINT1, ATP5MC2, RPL36A,
ACP3, NUP43, AGO1, FAM199X, SOX13, MCM3AP-AS1, AADAT, RRP12, ZDHHC24, XRN2, PIGM, FRG1BP, MZT2B, SNAR-G1, NDUFAB1, DUSP4, EHD2, ALG6, RBM7, HLA-H, UBTD2, CCNJ, IGF1R, PGAM1, NABP2,
BAHD1, HNRNPK, MRPL27, TBX1, TGFBR1, MIR23A, TMEM71, RPS3, KHK, ZNF860, ATP5ME, NDUFA6, SFI1, NOP10, RPL7L1, RND1, ZNF462, SETBP1, ADGRG3, LPIN2, PRDX5, RASGRF2, MIF4GD, ZGPAT, CALM2,
U2AF2, TRIM46, HINT2, ARL4A, THUMPD3, FAM161B, INTS4, PILRB, MAP2K1, MAP3K5, MND1, TRIM61, IGFBP5, SLC26A6, KIF2A, PFDN4, TEF, AURKAIP1, PKNOX2, DSCR9, MNAT1, SGIP1, GUSBP1, NDST2, IZUMO4,
ACOT12, TMEM41A, MIR611, ZBTB35, SRP9, CTSC, ANKRD20A5P, TCHP, MAP4K4, MRFAP1L1, VPS25, ERBB3, GLB1L3, PDLIM1, CEP44, USP18, USP32, CBR4, CRABP2, CNN3, OMA1, MED11, NSMCE4A, CUTC, ALAS1,
ZNF416, PCDHGA6, FCHSD1, SPAST, GPATCH2, GPCPD1, TMC5, TSPAN6, FMNL2, GPRC5A, MARS1, MLKL, TSEN2, ELMOD2, RCAN2, CEP57L1, KLHL3, PACSIN3, METTL3, RPL5, PSMB7, RFC4, ATG16L1, PRRC2C, TMEM35A,
SNRPB2, CLK2, CD8A, UQCRQ, LAMB2, RAB9A, HTR1E, LIF, EHD3, TOMM6, CACNG7, KIF22, MIR4683, DAAM2, TULP3, UTP3, TOR1AIP2, SH3BGRL3, PEX3, WRAP73, JAK2, BRWD1, RPL24, TGFB2, BCAR3,
SNORD111B, GLIS3, HLCS, TSSK6, LSM4, ABCA2, PPM1K, ABHD5, SWAP70, RAB24, UBL7, PLCB3, FAM171A2, LIAS, TFIP11, AGAP2-AS1, COL4A1, MIR3655, RORA, OAZ1, MBNL2, PPOX, ODAD1, CABYR, MBD2,
DRG2, ATL3, NHERF1, PEX1, ZBTB11, ACOT13, SEC14L1, DUSP11, SZT2, NANP, SNAI3-AS1, ETV7, SRRT, ZBTB39, CWC25, FNTB, SLC25A38, FRMD6-AS1, CDC23, DOCK4, HMBOX1, COX15, APBB1, ZNF702P, UBA6-DT,
DDX20, RPUSD3, RUBCN, STX6, TFPI2, MIR188, WDR75, KDM3B
